# MHHCALL2

Organism: Homo sapiens
Source: Harmonizome dataset CCLE Cell Line Gene Mutation Profiles
Set type: cell line
Association: gene-cell line associations by mutation of gene in cell line
Measurement: gene mutation by hybrid capture sequencing

disease: leukemia, pre-B cell (Cell Line Ontology, CLO_0007715)

Genes (58):
BCR, ETV1, IL1RAP, GRIA3, CASP4, GUCY2C, XPO5, AAK1, MCM3AP-AS1, MAP3K11, ADAM28, TRPS1, RBPJ, NEK3, ADAM17, TNRC6B, TTBK1, LETM2, CHD8, ILK, CDC25A, RABEP1, CACNA1F, PRKDC, CNTRL,
FANCD2, TET1, CHD1, CLTCL1, CDK9, NR1H2, CEP43, NF1, TMEM123, RECQL4, CDK11B, PAX3, DACH1, NCAM1, MAML3, AKAP12, PGR, FN1, AIFM3, EPHA6, TLR3, PDE4DIP, HNF1A, MECOM, MAP3K1,
STK31, FLI1, NCOA3, CTBP2, VEGFC, ALPK2, MAP3K14, CACNB2
